Organism: Homo sapiens
Source: Harmonizome dataset GeneSigDB Published Gene Signatures
Set type: PubMedID
Association: gene-PubMedID associations by PubMedID of publication reporting gene signature
Measurement: association by data aggregation

Genes (13):
ATP8B1 CCL3 CKAP2 FAM43A GJB6 GRHL3 JAG1 KDM3A LGALS7 LST1 MAB21L4 NIPAL4 XIST

Gene list: 18406887-Table5
Study: PMID:18406887
Link: http://genesigdb.org/genesigdb/signaturedetail.jsp?signatureId=18406887-Table5
